Organism: Homo sapiens
Source: DSigDB
Evidence: Therapeutic Target Database

Inhibitor (7):
SCN3A SCN5A SCN9A CACNA1D SCN10A SCN4A SCN1A

Compound: Sipatrigine
